Compound: TOCAINIDE HYDROCHLORIDE
Species: Homo sapiens
Database: DGIdb

Targets (10):
- SCN5A (sodium voltage-gated channel alpha subunit 5): blocker; ChEMBL
- SCN2A (sodium voltage-gated channel alpha subunit 2): blocker; ChEMBL
- SCN9A (sodium voltage-gated channel alpha subunit 9): blocker; ChEMBL
- SCN1A (sodium voltage-gated channel alpha subunit 1): blocker; ChEMBL
- SCN10A (sodium voltage-gated channel alpha subunit 10): blocker; ChEMBL
- SCN4A (sodium voltage-gated channel alpha subunit 4): blocker; ChEMBL
- SCN11A (sodium voltage-gated channel alpha subunit 11): blocker; ChEMBL
- SCN3A (sodium voltage-gated channel alpha subunit 3): blocker; ChEMBL
- SCN8A (sodium voltage-gated channel alpha subunit 8): blocker; ChEMBL
- SCN7A (sodium voltage-gated channel alpha subunit 7): blocker; ChEMBL
